dorsal fin fold
Danio rerio, Alliance of Genome Resources curated wild-type expression

Region of the median fin fold that develops into the dorsal fin.

Identifier: ZFA:0000102
Parent terms: is a multi-tissue structure; part of median fin fold
Aspect: zebrafish anatomy

Genes expressed here (16):
- apoeb (apolipoprotein Eb): (Segmentation:20-25 somites, RNA in situ); (Pharyngula:Prim-5, RNA in situ); 1 more
- bmp2b (bone morphogenetic protein 2b): (Pharyngula:Prim-5, RNA in situ); (Segmentation:26+ somites, RNA in situ); 1 more
- col12a1a (collagen, type XII, alpha 1a): (Hatching:Long-pec, immunohistochemistry) PMID:18983916; (Pharyngula:Prim-5, immunohistochemistry) PMID:18983916; 2 more
- col14a1a (collagen, type XIV, alpha 1a): (Pharyngula:Prim-5, immunohistochemistry) PMID:23325806; (Larval:Protruding-mouth, immunohistochemistry) PMID:23325806
- egfl6 (EGF like domain multiple 6): (Segmentation:26+ somites, RNA in situ); (Pharyngula:Prim-5, RNA in situ); 1 more
- fgf8a (fibroblast growth factor 8a): (Segmentation:20-25 somites, RNA in situ); (Pharyngula:Prim-5, RNA in situ); 1 more
- fibinb (fin bud initiation factor b): (Segmentation:20-25 somites, RNA in situ); (Pharyngula:Prim-5, RNA in situ); 1 more
- frem3 (Fras1 related extracellular matrix 3): (Segmentation:20-25 somites, RNA in situ); (Segmentation:26+ somites, RNA in situ); 1 more
- gdf6a (growth differentiation factor 6a): (Hatching:Long-pec, RNA in situ) PMID:29284606; (Pharyngula:Prim-5, RNA in situ) PMID:12413901
- hs3st3b1b (heparan sulfate-glucosamine 3-sulfotransferase 3B1b): (Pharyngula:Prim-5, RNA in situ) PMID:17075882
- id:ibd3148 (id:ibd3148): (Pharyngula:Prim-5, RNA in situ)
- kank3 (KN motif and ankyrin repeat domains 3): (Pharyngula:Prim-5, RNA in situ) PMID:22387208
- prdm1a (PR domain containing 1a, with ZNF domain): (Pharyngula:Prim-5, RNA in situ) PMID:15623803
- sfrp5 (secreted frizzled-related protein 5): (Pharyngula:Prim-5, RNA in situ); (Segmentation:20-25 somites, RNA in situ); 1 more
- sp8a (sp8 transcription factor a): (Segmentation:26+ somites, RNA in situ); (Segmentation:20-25 somites, RNA in situ); 1 more
- vcana (versican a): (Pharyngula:Prim-5, RNA in situ); (Segmentation:26+ somites, RNA in situ); 1 more
